Organism: Homo sapiens
Source: Harmonizome dataset HMDB Metabolites of Enzymes
Set type: metabolite
Association: protein-metabolite associations by manual literature curation
Measurement: association by literature curation

Genes (68):
ABCA7, ACER1, ACER2, ASAH1, ASAH2, ASAH2B, B3GALT5, B3GNT5, CD1A, CD1B, CD1C, CD1D, CD1E, CERK, CERS1, CERS5, CERT1, CPTP, ENPP7, GALC, GBA1, GBA2, GBGT1, GLTP, GLTPD2,
GM2A, GPAA1, KLRB1, LBP, LCT, NPC2, NSMAF, PIGA, PIGB, PIGC, PIGF, PIGG, PIGH, PIGK, PIGL, PIGM, PIGN, PIGO, PIGP, PIGQ, PIGS, PIGT, PIGU, PIGV, PIGW,
PIGX, PIGY, PIGZ, PLEKHA8, PLEKHA8P1, PLPP1, PLPP2, PLPP3, SGMS1, SGMS2, SGPL1, SMPD1, SMPD2, SMPD3, SMPD4, SPHK1, UGCG, UGT8

Gene set: Ceramide (d18:1/25:0)
Link: http://www.hmdb.ca/metabolites/HMDB04957
